# Descending thin limb of LOH cell, Kidney

Organism: Homo sapiens
Source: CellMarker 2.0
Tissue: Kidney
Condition: normal

Marker genes (22):
- FOXQ1 (forkhead box Q1): review (PMID 34843404)
- CRYAB (crystallin alpha B): review (PMID 34843404)
- THSD4 (thrombospondin type 1 domain containing 4): review (PMID 34843404)
- CLCNKA (chloride voltage-gated channel Ka): review (PMID 34843404)
- KCNJ1 (potassium inwardly rectifying channel subfamily J member 1): review (PMID 34843404)
- TSHZ2 (teashirt zinc finger homeobox 2): review (PMID 34843404)
- FST (follistatin): review (PMID 34843404)
- MT2A (metallothionein 2A): review (PMID 34843404)
- EPHA7 (EPH receptor A7): review (PMID 34843404)
- UMOD (uromodulin): review (PMID 34843404)
- ENOX1 (ecto-NOX disulfide-thiol exchanger 1): review (PMID 34843404)
- CLDN10 (claudin 10): review (PMID 34843404)
- PTGER3 (prostaglandin E receptor 3): review (PMID 34843404)
- CALD1 (caldesmon 1): review (PMID 34843404)
- MX2 (MX dynamin like GTPase 2): review (PMID 34843404)
- SLC12A1 (solute carrier family 12 member 1): review (PMID 34843404)
- SLC14A2 (solute carrier family 14 member 2): review (PMID 34843404)
- PGAP1 (post-GPI attachment to proteins inositol deacylase 1): reported as Bst1; review (PMID 34843404)
- SLC5A3 (solute carrier family 5 member 3): review (PMID 34843404)
- TMEM207 (transmembrane protein 207): review (PMID 34843404)
- AQP1 (aquaporin 1 (Colton blood group)): review (PMID 34843404)
- LYPD2 (LY6/PLAUR domain containing 2): review (PMID 34843404)

Papers: How Many Cell Types Are in the Kidney and What Do They Do. Annual review of physiology 2021 (PMID 34843404)
